Relations of Homo sapiens CRYAB in curated interaction databases, through Pathway Commons

CRYAB interacts with ACOT7 (IntAct/BioGRID) [PMID 25416956]; ACTA2 (BioGRID) [PMID 17590381]; ACTB (HPRD) [PMID 16049941]; ADAMTSL4 (IntAct) [PMID 32814053]; AGPAT1 (BioGRID) [PMID 33961781]; ALB (BioGRID) [PMID 21357544]; ALDOA (IntAct) [PMID 26465331]; AMPD2 (BioGRID) [PMID 33961781]; ANXA4 (IntAct) [PMID 32814053]; ANXA9 (BioGRID) [PMID 33961781]; APBB1 (HPRD) [PMID 16049941]; APOC2 (BioGRID) [PMID 23159935]; APP (IntAct/BioGRID/HPRD) [PMID 16049941, 16053447, 17046756, 21961594, 23106396, 26458046 and 1 more]; ASB5 (BioGRID) [PMID 24337577]; AVP (BioGRID) [PMID 16274233, 17075130]; B2M (IntAct/BioGRID) [PMID 20064372, 23645685]; BAG3 (IntAct/BioGRID) [PMID 21423662, 26186194, 28514442, 33961781]; BAX (BIND/BioGRID) [PMID 14752512]; BCL2 (BioGRID) [PMID 20841355]; BCL2L1 (BIND/BioGRID/HPRD) [PMID 14752512]; BMPR2 (BioGRID/HPRD) [PMID 15188402]; C18orf21 (BioGRID) [PMID 33961781]; CAPN3 (IntAct/BioGRID) [PMID 23414517]; CASP12 (BioGRID) [PMID 23074197]; CASP2 (BioGRID) [PMID 23049853].
CRYAB interacts with CASP3 (IntAct/DIP/BioGRID) [PMID 18669646, 23049853, 23074197]; CASP6 (BioGRID) [PMID 23074197]; CASP7 (BioGRID) [PMID 23049853, 23074197]; CASP8 (BioGRID) [PMID 23074197]; CASP9 (BioGRID) [PMID 23074197]; CC2D1A (IntAct/BioGRID) [PMID 26186194, 28514442, 33961781]; CCDC85B (IntAct/BioGRID) [PMID 26186194, 28514442]; CCDC85C (IntAct/BioGRID) [PMID 26186194, 28514442, 33961781]; CCL22 (IntAct/BioGRID) [PMID 21988832]; CCND1 (BioGRID) [PMID 17081987, 19767775]; CCR1 (BioGRID) [PMID 33961781]; CD40LG (BIND/BioGRID) [PMID 14752512, 21357544]; CDC23 (IntAct/BioGRID) [PMID 26186194, 28514442, 33961781]; CDH1 (IntAct/BioGRID) [PMID 22158051]; CDH16 (BioGRID) [PMID 18343407]; CLN6 (BioGRID) [PMID 28476624]; CORO6 (IntAct) [PMID 32814053]; CRADD (BioGRID) [PMID 23049853]; CRMP1 (IntAct) [PMID 32814053]; CRYAA (IntAct/DIP/BioGRID/HPRD) [PMID 11700327, 12601044, 16142923, 16760894, 17260942, 18401461 and 12 more]; CRYBA1 (IntAct/BioGRID) [PMID 17046756, 19401464]; CRYBB2 (IntAct/BioGRID/HPRD) [PMID 11700327, 12601044, 16274233]; CRYGC (IntAct/BioGRID/HPRD) [PMID 11700327, 12601044]; CRYGD (BioGRID) [PMID 12601044, 16274233, 21173272, 22655036]; CRYGS (IntAct/DIP/BioGRID) [PMID 24183572].
CRYAB interacts with CS (BioGRID/HPRD) [PMID 11377425, 16274233, 28130664]; CSGALNACT1 (BioGRID) [PMID 33961781]; CTBP1 (IntAct) [PMID 31041561]; CTNNB1 (IntAct/BioGRID) [PMID 17487982, 22158051, 31638302, 32814053]; DCTN1 (IntAct) [PMID 26465331]; DDX20 (BioGRID) [PMID 24023879, 26186194]; DES (BioGRID) [PMID 17590381]; DISC1 (IntAct/BioGRID) [PMID 29961565]; DNM1 (HPRD) [PMID 16049941]; EPB41 (HPRD) [PMID 16368544]; EXOC5 (IntAct) [PMID 32814053]; FAM83D (BioGRID) [PMID 26186194]; FBXO21 (BioGRID) [PMID 26186194, 33961781]; FBXO6 (BioGRID) [PMID 32409323]; FCF1 (IntAct/BioGRID) [PMID 28514442, 33961781]; FCGR2A (BioGRID) [PMID 21357544]; FGF2 (BioGRID) [PMID 17487982]; FNDC1 (BioGRID) [PMID 33961781]; FOS (BioGRID) [PMID 33961781]; FOXD4 (IntAct/BioGRID) [PMID 25609649]; FOXN3 (BioGRID) [PMID 33961781]; FSTL1 (BioGRID) [PMID 33961781]; G3BP1 (BioGRID) [PMID 26777405]; GDF5 (IntAct/BioGRID) [PMID 28514442, 33961781]; GEMIN4 (IntAct/BioGRID) [PMID 26186194, 28514442, 33961781].
CRYAB interacts with GFAP (BioGRID/HPRD) [PMID 16049941, 17590381]; GMCL1 (IntAct/BioGRID) [PMID 28514442, 33961781]; GOPC (BioGRID) [PMID 26186194]; GORASP2 (IntAct/BioGRID) [PMID 32296183]; GPBP1 (IntAct/BioGRID) [PMID 28514442, 33961781]; HBA1 (BioGRID) [PMID 22815750]; HBA2 (BioGRID) [PMID 22815750]; HDAC1 (BioGRID) [PMID 18552382]; HNRNPUL2 (IntAct/BioGRID) [PMID 26186194, 28514442, 33961781]; HSFY1 (IntAct) [PMID 32814053]; HSFY2 (IntAct) [PMID 32814053]; HSP90AA1 (HPRD) [PMID 16049941]; HSPA4 (BioGRID) [PMID 12812987]; HSPA8 (BioGRID/HPRD) [PMID 16049941, 32687490]; HSPB1 (IntAct/DIP/BioGRID/HPRD) [PMID 1560006, 11700327, 12601044, 17916631, 18330356, 20863832 and 6 more]; HSPB2 (IntAct/BioGRID) [PMID 10625651, 12601044, 23188086, 23532854, 26465331]; HSPB6 (BioGRID) [PMID 28919577]; HSPB8 (IntAct/BioGRID) [PMID 16225851]; INS (BioGRID) [PMID 17487982]; IQGAP3 (BioGRID) [PMID 26186194]; IQUB (BioGRID) [PMID 33961781]; ISCA2 (BioGRID) [PMID 33961781]; KBTBD4 (BioGRID) [PMID 33417871]; KRTAP19-5 (IntAct/BioGRID) [PMID 25416956]; KRTAP6-1 (IntAct/BioGRID) [PMID 32296183].
CRYAB interacts with KRTAP8-1 (IntAct/BioGRID) [PMID 25416956]; LALBA (BioGRID) [PMID 21152271]; LAMP1 (IntAct/BioGRID) [PMID 29568061]; LATS1 (BioGRID) [PMID 33961781]; LBH (BioGRID) [PMID 20587334, 34000384]; LENG8 (IntAct/BioGRID) [PMID 26186194, 28514442]; LYZ (BioGRID) [PMID 26458046]; MAP1B (IntAct/BioGRID) [PMID 26186194, 28514442]; MAP3K5 (HPRD) [PMID 16049941]; MAS1 (IntAct/BioGRID) [PMID 28514442, 33961781]; MBP (HPRD) [PMID 16049941]; MDC1 (IntAct/BioGRID) [PMID 29656893]; MDH2 (BioGRID) [PMID 21152271, 28130664]; MIP (BioGRID) [PMID 18004741]; MRPL11 (IntAct/BioGRID) [PMID 25416956]; NEDD4L (BioGRID) [PMID 26961874]; NEFL (BioGRID/HPRD) [PMID 16049941, 26186194]; NGF (BioGRID) [PMID 17487982]; NHLRC2 (BioGRID) [PMID 31594818]; NSF (HPRD) [PMID 16049941]; NUDT16L1 (IntAct/BioGRID) [PMID 26186194, 28514442, 33961781]; NYNRIN (IntAct/BioGRID) [PMID 26186194, 28514442, 33961781]; OAZ3 (IntAct/BioGRID) [PMID 28514442, 33961781]; P2RX6 (BioGRID) [PMID 33961781]; PCNA (IntAct) [PMID 26030842].
CRYAB interacts with PEMT (BioGRID) [PMID 33961781]; PGAM1 (HPRD) [PMID 16049941]; PHF11 (BioGRID) [PMID 33961781]; PI4KA (IntAct/BioGRID) [PMID 28514442]; PI4KAP1 (BioGRID) [PMID 33961781]; PIDD1 (BioGRID) [PMID 23049853]; PINK1 (BioGRID) [PMID 33961781]; PLD5 (BioGRID) [PMID 33961781]; PPIA (HPRD) [PMID 16049941]; PRELID1 (IntAct/BioGRID) [PMID 26186194, 28514442, 33961781]; PRKAG3 (BioGRID) [PMID 19616115]; PRKN (BioGRID) [PMID 24793136]; PRNP (BioGRID) [PMID 21301993]; PRPS1 (IntAct) [PMID 32814053]; PRUNE2 (IntAct) [PMID 32814053]; PRXL2A (BioGRID) [PMID 33961781]; PSMA3 (BioGRID/HPRD) [PMID 11341940]; PSMD4 (BioGRID) [PMID 12601813]; PTDSS1 (BioGRID) [PMID 33961781]; RBM11 (IntAct) [PMID 35914814]; RBM24 (IntAct/BioGRID) [PMID 26186194, 28514442, 33961781]; RSPH6A (BioGRID) [PMID 33961781]; SCG5 (BioGRID) [PMID 33961781]; SCN5A (BioGRID) [PMID 26961874]; SEH1L (IntAct/BioGRID) [PMID 26186194, 28514442].
CRYAB interacts with SLC13A1 (BioGRID) [PMID 18407958]; SLC25A32 (BioGRID) [PMID 33961781]; SLC25A6 (BioGRID) [PMID 33961781]; SMAD4 (BioGRID) [PMID 24307592]; SMCR8 (IntAct/BioGRID) [PMID 26186194, 28514442, 33961781]; SNCA (BioGRID) [PMID 15236975, 20197038, 21905118, 32430178]; SOD1 (BioGRID) [PMID 22993064]; SORD (BioGRID) [PMID 26344197]; SOX2 (BioGRID) [PMID 34732716]; SPTAN1 (HPRD) [PMID 16049941]; SQSTM1 (BioGRID) [PMID 29507222]; SRRT (BioGRID) [PMID 33961781]; SSUH2 (BioGRID) [PMID 33961781]; ST6GALNAC6 (BioGRID) [PMID 33961781]; STX17 (BioGRID) [PMID 33961781]; STXBP1 (HPRD) [PMID 16049941]; TEX14 (IntAct/BioGRID) [PMID 32707033]; TFG (IntAct/BioGRID) [PMID 28514442, 33961781]; TIAM1 (IntAct) [PMID 35914814]; TK1 (BioGRID) [PMID 33961781]; TMEM109 (BioGRID) [PMID 23542032]; TMEM168 (BioGRID) [PMID 34086898]; TMEM31 (BioGRID) [PMID 33961781]; TNPO2 (IntAct/BioGRID) [PMID 25416956]; TP53 (BioGRID) [PMID 19343786, 19799611].
CRYAB interacts with TRAPPC2 (IntAct/BioGRID) [PMID 26186194, 28514442, 33961781]; TRAPPC2B (IntAct/BioGRID) [PMID 26186194, 28514442, 33961781]; TRAPPC6A (IntAct/BioGRID) [PMID 25416956]; TRAPPC9 (BioGRID) [PMID 26186194]; TRIM33 (BioGRID) [PMID 24307592]; TRIM67 (BioGRID) [PMID 36215168]; TSPAN33 (BioGRID) [PMID 33961781]; TTN (BioGRID/HPRD) [PMID 14676215]; TUBB (HPRD) [PMID 16049941]; UBE2D1 (BioGRID) [PMID 17081987]; UCHL1 (HPRD) [PMID 16049941]; UNG (HPRD) [PMID 16049941]; VEGFA (BioGRID) [PMID 17487982, 21984182]; VPS33A (BioGRID) [PMID 26186194]; XIAP (BioGRID) [PMID 23074197]; YWHAZ (HPRD) [PMID 16049941]; ZC3HC1 (BioGRID) [PMID 33961781]; ZDHHC19 (BioGRID) [PMID 33961781].
CRYAB is in a complex with SCN5A (CORUM) [PMID 26961874].